# GO0019233 sensory perception of pain

Organism: Mus musculus
Source: miEAA, miRWalk GO mature

microRNAs (26):
mmu-miR-362-5p, mmu-miR-136-5p, mmu-miR-758-3p, mmu-miR-132-3p, mmu-miR-340-5p, mmu-miR-196a-5p, mmu-miR-19b-3p, mmu-miR-34b-5p, mmu-mir-132, mmu-miR-223-3p, mmu-miR-15a-5p, mmu-miR-124-3p, mmu-miR-199a-3p, mmu-miR-181a-5p, mmu-miR-149-5p, mmu-miR-26a-5p, mmu-miR-425-5p, mmu-miR-301b-3p, mmu-miR-541-5p, mmu-miR-324-3p, mmu-miR-30e-5p, mmu-miR-101a-3p, mmu-let-7b-5p, mmu-miR-7b-5p, mmu-miR-24-3p,
mmu-miR-190a-5p
